Organism: Homo sapiens
Source: Harmonizome dataset Pathway Commons Protein-Protein Interactions
Set type: interacting protein
Association: protein-protein associations from low-throughput or high-throughput protein-protein interaction data
Measurement: association by data aggregation

Genes (117):
- CAB39 (calcium binding protein 39)
- CCT6A (chaperonin containing TCP1 subunit 6A)
- DEFA1 (defensin alpha 1)
- NEDD4 (NEDD4 E3 ubiquitin protein ligase)
- TCP1 (t-complex 1)
- TP53BP1 (tumor protein p53 binding protein 1)
- NEK9 (NIMA related kinase 9)
- TLK1 (tousled like kinase 1)
- WDR3 (WD repeat domain 3)
- PTPN13 (protein tyrosine phosphatase non-receptor type 13)
- CTTNBP2 (cortactin binding protein 2)
- NUDCD1 (NudC domain containing 1)
- STRN3 (striatin 3)
- ZMYM2 (zinc finger MYM-type containing 2)
- DYNC1H1 (dynein cytoplasmic 1 heavy chain 1)
- FBXO38 (F-box protein 38)
- CCT3 (chaperonin containing TCP1 subunit 3)
- TAOK1 (TAO kinase 1)
- DYNLRB1 (dynein light chain roadblock-type 1)
- EML3 (EMAP like 3)
- CCT7 (chaperonin containing TCP1 subunit 7)
- MORC3 (MORC family CW-type zinc finger 3)
- PPP2CB (protein phosphatase 2 catalytic subunit beta)
- KANK2 (KN motif and ankyrin repeat domains 2)
- SKP1 (S-phase kinase associated protein 1)
- CREB3L2 (cAMP responsive element binding protein 3 like 2)
- PARP1 (poly(ADP-ribose) polymerase 1)
- IFFO2 (intermediate filament family orphan 2)
- FBXO30 (F-box protein 30)
- USP36 (ubiquitin specific peptidase 36)
- DYNC2I2 (dynein 2 intermediate chain 2)
- PIGR (polymeric immunoglobulin receptor)
- MPND (MPN domain containing)
- GPHN (gephyrin)
- ANKRD52 (ankyrin repeat domain 52)
- DYNC2I1 (dynein 2 intermediate chain 1)
- STRN (striatin)
- ZMYM3 (zinc finger MYM-type containing 3)
- UTP18 (UTP18 small subunit processome component)
- PWP2 (PWP2 small subunit processome component)
- PIP (prolactin induced protein)
- MASTL (microtubule associated serine/threonine kinase like)
- SACK1D (scaffolding CK1 anchoring protein D)
- CCM2 (CCM2 scaffold protein)
- SLMAP (sarcolemma associated protein)
- SPAG5 (sperm associated antigen 5)
- LTF (lactotransferrin)
- MTPAP (mitochondrial poly(A) polymerase)
- MPO (myeloperoxidase)
- NUP85 (nucleoporin 85)
- DDX41 (DEAD-box helicase 41)
- GOLGA2 (golgin A2)
- ARB2A (ARB2 cotranscriptional regulator A)
- CIZ1 (CDKN1A interacting zinc finger protein 1)
- PRKAR2A (protein kinase cAMP-dependent type II regulatory subunit alpha)
- PDCD10 (programmed cell death 10)
- KDM1A (lysine demethylase 1A)
- CHD4 (chromodomain helicase DNA binding protein 4)
- ZNF609 (zinc finger protein 609)
- TRPS1 (transcriptional repressor GATA binding 1)
- WDR36 (WD repeat domain 36)
- ZMYM4 (zinc finger MYM-type containing 4)
- GLCCI1 (glucocorticoid induced 1)
- PPP2R1B (protein phosphatase 2 scaffold subunit Abeta)
- STK24 (serine/threonine kinase 24)
- SHPRH (SNF2 histone linker PHD RING helicase)
- ZDHHC17 (zDHHC palmitoyltransferase 17)
- IFRD2 (interferon related developmental regulator 2)
- NRF1 (nuclear respiratory factor 1)
- PPP6R3 (protein phosphatase 6 regulatory subunit 3)
- DYNC1LI2 (dynein cytoplasmic 1 light intermediate chain 2)
- STRN4 (striatin 4)
- CCT2 (chaperonin containing TCP1 subunit 2)
- LRRK2 (leucine rich repeat kinase 2)
- RCOR1 (REST corepressor 1)
- FANCI (FA complementation group I)
- CTTNBP2NL (CTTNBP2 N-terminal like)
- AGGF1 (angiogenic factor with G-patch and FHA domains 1)
- DYNC1I2 (dynein cytoplasmic 1 intermediate chain 2)
- AMBRA1 (autophagy and beclin 1 regulator 1)
- KNSTRN (kinetochore localized astrin (SPAG5) binding protein)
- YWHAZ (tyrosine 3-monooxygenase/tryptophan 5-monooxygenase activation protein zeta)
- TLK2 (tousled like kinase 2)
- STRIP2 (striatin interacting protein 2)
- SLC38A12 (solute carrier family 38 member 12)
- IKBKG (inhibitor of nuclear factor kappa B kinase regulatory subunit gamma)
- PPP2R1A (protein phosphatase 2 scaffold subunit Aalpha)
- STRIP1 (striatin interacting protein 1)
- RCOR3 (REST corepressor 3)
- HDAC2 (histone deacetylase 2)
- LIN28B (lin-28 RNA binding posttranscriptional regulator B)
- FGFR1OP2 (FGFR1 oncogene partner 2)
- UBE2D3 (ubiquitin conjugating enzyme E2 D3)
- DYNLL1 (dynein light chain LC8-type 1)
- GNL2 (G protein nucleolar 2)
- PROSER2 (proline and serine rich 2)
- ACACA (acetyl-CoA carboxylase alpha)
- DYNC1LI1 (dynein cytoplasmic 1 light intermediate chain 1)
- SIKE1 (suppressor of IKBKE 1)
- PKM (pyruvate kinase M1/2)
- MAPK9 (mitogen-activated protein kinase 9)
- TRAF3IP3 (TRAF3 interacting protein 3)
- PPP2CA (protein phosphatase 2 catalytic subunit alpha)
- UBC (ubiquitin C)
- DCAF7 (DDB1 and CUL4 associated factor 7)
- KANK1 (KN motif and ankyrin repeat domains 1)
- TBL3 (transducin beta like 3)
- PPM1G (protein phosphatase, Mg2+/Mn2+ dependent 1G)
- APP (amyloid beta precursor protein)
- HMMR (hyaluronan mediated motility receptor)
- CCT8 (chaperonin containing TCP1 subunit 8)
- CCT6B (chaperonin containing TCP1 subunit 6B)
- CCT4 (chaperonin containing TCP1 subunit 4)
- MOB4 (MOB family member 4, phocein)
- DYNLL2 (dynein light chain LC8-type 2)
- DHX33 (DEAH-box helicase 33)
- CCT5 (chaperonin containing TCP1 subunit 5)

Gene set: STK25
serine/threonine kinase 25. This gene encodes a member of the germinal centre kinase III (GCK III) subfamily of the sterile 20 superfamily of kinases. The encoded enzyme plays a role in serine-threonine liver kinase B1 (LKB1) signaling pathway to regulate neuronal polarization and morphology of the Golgi apparatus. The protein is translocated from the Golgi apparatus to the nucleus in response to chemical anoxia and plays a role in regulation of cell death. A pseudogene associated with this gene is located on chromosome 18. Multiple alternatively spliced transcript variants have been observed for this gene. [provided by RefSeq, Dec 2012] (NCBI Entrez Gene Database, 10494)
Link: http://www.ncbi.nlm.nih.gov/gene/10494
